microRNA: rno-miR-33-5p
Species: Rattus norvegicus
Database: miRDB v6.0
Method: targets predicted by MirTarget, scored from 50 to 100; a score above 80 is most likely real

Predicted targets, score 80 to 90 (29):
- Abcg1 (ATP binding cassette subfamily G member 1)
- Ahcyl1 (adenosylhomocysteinase-like 1)
- Ankrd1 (ankyrin repeat domain 1)
- B3galt2 (Beta-1,3-galactosyltransferase 2)
- Ca2 (carbonic anhydrase 2)
- Cacna1c (calcium voltage-gated channel subunit alpha1 C)
- Cilk1 (ciliogenesis associated kinase 1)
- Cntln (centlein)
- Ctnnd1 (catenin delta 1)
- Dlgap4 (DLG associated protein 4)
- Eef1a1 (eukaryotic translation elongation factor 1 alpha 1)
- En2 (engrailed homeobox 2)
- Fshr (follicle stimulating hormone receptor)
- Glcci1 (glucocorticoid induced 1)
- Hipk2 (homeodomain interacting protein kinase 2)
- Hoxc10 (homeo box C10)
- Kcnma1 (potassium calcium-activated channel subfamily M alpha 1)
- Map3k3 (mitogen activated protein kinase kinase kinase 3)
- Pgam5 (PGAM family member 5, mitochondrial serine/threonine protein phosphatase)
- Phf12 (PHD finger protein 12)
- Pof1b (POF1B, actin binding protein)
- Ro60 (Ro60, Y RNA binding protein)
- Rock1 (Rho-associated coiled-coil containing protein kinase 1)
- Scn8a (sodium voltage-gated channel alpha subunit 8)
- Sec24c (SEC24 homolog C, COPII component)
- Slc25a25 (solute carrier family 25 member 25)
- St3gal6 (ST3 beta-galactoside alpha-2,3-sialyltransferase 6)
- Tph2 (tryptophan hydroxylase 2)
- Zfp286a (zinc finger protein 286A)

Predicted targets, score 90 to 100 (16):
- Abca1 (ATP binding cassette subfamily A member 1)
- Arid5b (AT-rich interaction domain 5B)
- C1h19orf48 (similar to human chromosome 19 open reading frame 48)
- Cdk6 (cyclin-dependent kinase 6)
- Crot (carnitine O-octanoyltransferase)
- Hadhb (hydroxyacyl-CoA dehydrogenase trifunctional multienzyme complex subunit beta)
- Naa15 (N(alpha)-acetyltransferase 15, NatA auxiliary subunit)
- Pdgfra (platelet derived growth factor receptor alpha)
- Pim3 (Pim-3 proto-oncogene, serine/threonine kinase)
- Rb1cc1 (RB1-inducible coiled-coil 1)
- Rps6kb1 (ribosomal protein S6 kinase B1)
- Sgcb (sarcoglycan, beta)
- Slc39a8 (solute carrier family 39 member 8)
- Smarca5 (SNF2 related chromatin remodeling ATPase 5)
- Ywhah (tyrosine 3-monooxygenase/tryptophan 5-monooxygenase activation protein, eta)
- Zfp281 (zinc finger protein 281)
